Organism: Mus musculus
Source: Mouse Genome Informatics, Mammalian Phenotype annotations of single-gene genotypes

Genes whose perturbation gives this phenotype (3):
- Atad5 (ATPase family, AAA domain containing 5): Atad5<Gt(RRF055)Byg>/Atad5<+> PMID:21901109
- Trp53 (transformation related protein 53): Trp53<tm1Glo>/Trp53<tm4Glo> PMID:21285512; Trp53<tm4Glo>/Trp53<tm4Glo> PMID:21285512; Trp53<tm3.1Glo>/Trp53<tm4Glo> PMID:21285512
- Trim62 (tripartite motif-containing 62): Trim62<tm1Akil>/Trim62<+> PMID:23838884

Phenotype: increased spindle cell carcinoma incidence
greater than the expected number of a highly malignant variant of squamous cell carcinoma, occurring in a specific population in a given time period; spindle cell carcinoma shows biphasic proliferation of conventional SCC component and malignant spindle shape cells with sarcomatous appearance
Identifier: MP:0010367
Synonyms: increased pseudosarcoma incidence; increased sarcomatoid carcinoma incidence; increased SpCC incidence
Parent terms: is a increased carcinoma incidence
